microRNA set: KIF2A
Species: Homo sapiens
Database: miEAA, miRTarBase mature

microRNAs (7):
- hsa-let-7b-5p
- hsa-miR-1-3p
- hsa-miR-16-5p
- hsa-miR-183-5p
- hsa-miR-203a-3p
- hsa-miR-34a-5p
- hsa-miR-615-3p
